# Bloom syndrome

Organism: Rattus norvegicus
Source: Alliance of Genome Resources disease annotations
Evidence codes: IEA electronic annotation

A syndrome characterized by sun sensitivity, short stature, predisposition to the development of cancer and genomic instability.

Associated genes (3):
- Blm (BLM RecQ like helicase): implicated via orthology, IEA based on BLM (Hsa), Blm (Dme), Blm (Mmu), SGS1 (Sce), him-6 (Cel)
- Dna2 (DNA replication helicase/nuclease 2): implicated via orthology, IEA based on DNA2 (Sce)
- Nsmce2 (NSE2 SUMO ligase component of SMC5/6 complex): implicated via orthology, IEA based on Nsmce2 (Mmu)

Identifier: DOID:2717
Synonyms: BLM; BLM-RELATED CONDITION; Bloom's syndrome; Bloom-Torre-Machacek syndrome; BLS; BS
Parent terms: is a autosomal recessive disease; is a DNA Repair-Deficiency Disorders; is a Microcephaly, Growth Restriction, and Increased Sister Chromatid Exchange
